Organism: Gallus gallus
Source: Gene Ontology annotations
Aspect: molecular function
Evidence codes: IBA biological aspect of ancestor

Genes annotated directly (1):
- LOC121110414 (corticoliberin-like): enables, IBA

GO term: histone deacetylase inhibitor activity
Binds to and stops, prevents or reduces the activity of histone deacetylase, which catalyzes of the removal of acetyl groups from histones, proteins complexed to DNA in chromatin and chromosomes.
Identifier: GO:0046811
Parent terms: is a enzyme inhibitor activity; is a histone deacetylase regulator activity
